# brachydactyly type A1C

Organism: Danio rerio
Source: Alliance of Genome Resources disease annotations
Evidence codes: IEA electronic annotation

A brachydactyly type A1 has material basis in homozygous or heterozygous mutation in the GDF5 gene on chromosome 20q11.

Associated genes (1):
- gdf5 (growth differentiation factor 5): implicated via orthology, IEA based on GDF5 (Hsa), Gdf5 (Mmu)

Identifier: DOID:0110977
Synonyms: BDA1C; brachydactyly type A1, C
Parent terms: is a brachydactyly type A1; is a genetic disease
